microRNA set: inactive sex chromosome (GO:0098577)
Species: Mus musculus
Database: miEAA, GO Annotations indirect mature

microRNAs (1):
mmu-miR-136-5p
